G62894KT
Homo sapiens, Harmonizome dataset GlyGen Glycosylated Proteins

Link: https://glygen.org/glycan/G62894KT
Set type: glycan
Association: protein-ligand (chemical) associations curated from protein association studies
Measurement: association by literature curation

Genes (89):
- IGHG1 (immunoglobulin heavy constant gamma 1 (G1m marker))
- COL1A1 (collagen type I alpha 1 chain)
- LAMC1 (laminin subunit gamma 1)
- FN1 (fibronectin 1)
- HYOU1 (hypoxia up-regulated 1)
- GPNMB (glycoprotein nmb)
- IGF2R (insulin like growth factor 2 receptor)
- FOLR1 (folate receptor alpha)
- ASAH1 (N-acylsphingosine amidohydrolase 1)
- IGSF8 (immunoglobulin superfamily member 8)
- PTGS2 (prostaglandin-endoperoxide synthase 2)
- PLBD1 (phospholipase B domain containing 1)
- PIP (prolactin induced protein)
- ERMP1 (endoplasmic reticulum metallopeptidase 1)
- NOMO3 (NODAL modulator 3)
- APMAP (adipocyte plasma membrane associated protein)
- ADAM9 (ADAM metallopeptidase domain 9)
- ATRAID (all-trans retinoic acid induced differentiation factor)
- SOD1 (superoxide dismutase 1)
- LAMP1 (lysosome associated membrane protein 1)
- MPZ (myelin protein zero)
- NFASC (neurofascin)
- HLA-DRA (major histocompatibility complex, class II, DR alpha)
- HEXA (hexosaminidase subunit alpha)
- NOMO1 (NODAL modulator 1)
- TACSTD2 (tumor associated calcium signal transducer 2)
- ITGB1 (integrin subunit beta 1)
- CRTAP (cartilage associated protein)
- ALCAM (activated leukocyte cell adhesion molecule)
- SPPL2A (signal peptide peptidase like 2A)
- CD24 (CD24 molecule)
- ERLIN1 (ER lipid raft associated 1)
- NOMO2 (NODAL modulator 2)
- STT3B (STT3 oligosaccharyltransferase complex catalytic subunit B)
- P4HA1 (prolyl 4-hydroxylase subunit alpha 1)
- PCYOX1 (prenylcysteine oxidase 1)
- GLA (galactosidase alpha)
- ITGAM (integrin subunit alpha M)
- ITGA6 (integrin subunit alpha 6)
- CD68 (CD68 molecule)
- AZGP1 (alpha-2-glycoprotein 1, zinc-binding)
- ATRN (attractin)
- STIM1 (stromal interaction molecule 1)
- CEL (carboxyl ester lipase)
- CD63 (CD63 molecule)
- P2RX4 (purinergic receptor P2X 4)
- CLU (clusterin)
- ACP2 (acid phosphatase 2, lysosomal)
- CTSD (cathepsin D)
- PLXNB2 (plexin B2)
- CTSC (cathepsin C)
- CALU (calumenin)
- SSR1 (signal sequence receptor subunit 1)
- PPT1 (palmitoyl-protein thioesterase 1)
- NUP210 (nucleoporin 210)
- DAG1 (dystroglycan 1)
- DSG2 (desmoglein 2)
- EDEM3 (ER degradation enhancing alpha-mannosidase like protein 3)
- TG (thyroglobulin)
- LAMP2 (lysosome associated membrane protein 2)
- SERPINH1 (serpin family H member 1)
- ENTPD2 (ectonucleoside triphosphate diphosphohydrolase 2)
- LAMB1 (laminin subunit beta 1)
- BSCL2 (BSCL2 lipid droplet biogenesis associated, seipin)
- PODXL (podocalyxin like)
- ERLIN2 (ER lipid raft associated 2)
- PRCP (prolylcarboxypeptidase)
- NAGLU (N-acetyl-alpha-glucosaminidase)
- COL12A1 (collagen type XII alpha 1 chain)
- SCARB2 (scavenger receptor class B member 2)
- ITGAV (integrin subunit alpha V)
- ELAPOR1 (endosome-lysosome associated apoptosis and autophagy regulator 1)
- TMEM106B (transmembrane protein 106B)
- DPP4 (dipeptidyl peptidase 4)
- C4B (complement C4B (Chido/Rodgers blood group))
- CD109 (CD109 molecule)
- LGALS3BP (galectin 3 binding protein)
- PSAP (prosaposin)
- MAN2B1 (mannosidase alpha class 2B member 1)
- SLC3A2 (solute carrier family 3 member 2)
- ATP1B1 (ATPase Na+/K+ transporting subunit beta 1)
- TMEM245 (transmembrane protein 245)
- SORT1 (sortilin 1)
- IFI30 (IFI30 lysosomal thiol reductase)
- C4A (complement C4A (Chido/Rodgers blood group))
- GBA1 (glucosylceramidase beta 1)
- TNC (tenascin C)
- ASPH (aspartate beta-hydroxylase)
- MPZL1 (myelin protein zero like 1)
